Organism: Homo sapiens
Source: CellMarker 2.0
Tissue: Malignant pleural effusion
Condition: normal

Marker genes (3):
- CD14 (CD14 molecule): experiment (PMID 34795282)
- FCGR3A (Fc gamma receptor IIIa): experiment (PMID 34795282)
- CD68 (CD68 molecule): experiment (PMID 34795282)

Cell type: Macrophage, Malignant pleural effusion
Cell Ontology: CL:0000235
Papers: Single-cell analysis of diverse immune phenotypes in malignant pleural effusion. Nature communications 2021 (PMID 34795282)
